Organism: Bos taurus
Source: Gene Ontology annotations
Aspect: cellular component
Evidence codes: IEA electronic annotation; ISS sequence or structural similarity

Genes annotated directly (6):
- CCDC47 (coiled-coil domain containing 47): part of, ISS; IEA
- LOC515570 (BOS complex subunit NOMO1): part of, IEA
- NCLN (nicalin): part of, IEA
- TMCO1 (transmembrane and coiled-coil domains 1): part of, ISS
- TMEM147 (transmembrane protein 147): part of, IEA
- WDR83OS (WD repeat domain 83 opposite strand): part of, ISS

GO term: multi-pass translocon complex
A protein complex that mediates the insertion of multi-pass transmembrane proteins into endoplasmic reticulum (ER) membrane. Substrates enter via the lateral gate of the Sec61 translocon. The complex comprises the GEL subcomplex (composed of RAB5IF/OPTI and TMCO1), the BOS subcomplex (composed of NCLN/Nicalin, NOMO and TMEM147) and the PAT subcomplex (composed of WDR83OS/Asterix and CCDC47).
Identifier: GO:0160064
Synonyms: MPT complex
Parent terms: is a ER membrane insertion complex
